Organism: Homo sapiens
Source: miEAA, miRWalk Pathways mature

microRNAs (90):
hsa-miR-186-3p, hsa-miR-128-3p, hsa-miR-361-5p, hsa-miR-186-5p, hsa-miR-124-3p, hsa-miR-33a-5p, hsa-miR-193b-3p, hsa-miR-769-5p, hsa-miR-93-3p, hsa-miR-34a-5p, hsa-miR-204-5p, hsa-miR-18a-3p, hsa-miR-1226-3p, hsa-miR-10a-5p, hsa-miR-181b-5p, hsa-miR-454-3p, hsa-miR-221-3p, hsa-miR-7-5p, hsa-let-7a-5p, hsa-miR-15b-5p, hsa-miR-21-5p, hsa-miR-324-3p, hsa-miR-301b-3p, hsa-let-7c-5p, hsa-miR-26b-5p,
hsa-miR-24-3p, hsa-miR-130a-3p, hsa-miR-877-3p, hsa-let-7b-5p, hsa-miR-9-5p, hsa-miR-1-3p, hsa-miR-484, hsa-miR-365a-3p, hsa-miR-106b-5p, hsa-miR-106b-3p, hsa-miR-378a-3p, hsa-miR-504-5p, hsa-miR-32-5p, hsa-miR-19b-3p, hsa-miR-373-3p, hsa-miR-342-3p, hsa-miR-222-3p, hsa-let-7f-5p, hsa-miR-324-5p, hsa-miR-214-3p, hsa-miR-31-5p, hsa-miR-148b-3p, hsa-miR-766-3p, hsa-miR-125a-5p, hsa-miR-1301-3p,
hsa-miR-1260b, hsa-miR-30a-5p, hsa-miR-335-5p, hsa-miR-331-3p, hsa-miR-760, hsa-miR-181d-5p, hsa-miR-125b-5p, hsa-miR-505-3p, hsa-miR-196a-5p, hsa-miR-22-3p, hsa-miR-339-5p, hsa-miR-421, hsa-miR-96-5p, hsa-miR-320a-3p, hsa-miR-30c-5p, hsa-miR-15a-3p, hsa-miR-130b-3p, hsa-miR-30a-3p, hsa-miR-423-3p, hsa-miR-425-5p, hsa-miR-215-5p, hsa-miR-155-5p, hsa-miR-92a-3p, hsa-miR-877-5p, hsa-miR-103a-3p,
hsa-miR-744-5p, hsa-miR-98-5p, hsa-miR-320c, hsa-miR-93-5p, hsa-miR-185-3p, hsa-miR-16-5p, hsa-miR-183-5p, hsa-let-7e-5p, hsa-miR-23a-3p, hsa-miR-615-3p, hsa-miR-652-3p, hsa-miR-99b-5p, hsa-miR-192-5p, hsa-miR-3177-3p, hsa-miR-197-3p

microRNA set: hsa03018 RNA degradation
